Organism: Sus scrofa
Source: Gene Ontology annotations
Aspect: biological process
Evidence codes: IEA electronic annotation

Genes annotated directly (1):
- MALT1 (MALT1 paracaspase): involved in, IEA

Further genes annotated to more specific terms (132):
- A0A286ZLI7
- A0A287A642
- A0A287B6K9
- ANXA1 (annexin A1)
- AP1G1 (adaptor related protein complex 1 subunit gamma 1)
- AZGP1 (alpha-2-glycoprotein 1, zinc-binding)
- BRD2 (bromodomain containing 2)
- C3 (complement C3)
- CADM1 (cell adhesion molecule 1)
- CCR2 (C-C motif chemokine receptor 2)
- CD1.1 (CD1 antigen)
- CD177 (CD177 molecule)
- CD1B
- CD1D (CD1d molecule)
- CD1E (CD1e molecule)
- CD226 (CD226 molecule)
- CD244 (CD244 molecule)
- CD74 (CD74 molecule)
- CD81 (CD81 molecule)
- CFP (complement factor properdin)
- CLCF1 (cardiotrophin like cytokine factor 1)
- CLEC7A (C-type lectin domain containing 7A)
- CLNK (cytokine dependent hematopoietic cell linker)
- COLEC10 (collectin subfamily member 10)
- COLEC11 (collectin subfamily member 11)
- DDRGK1 (DDRGK domain containing 1)
- DDX21 (DExD-box helicase 21)
- DDX60 (DExD/H-box helicase 60)
- DENND1B (DENN domain containing 1B)
- DHX58 (DExH-box helicase 58)
- EP300 (E1A binding protein p300)
- EPHB2 (EPH receptor B2)
- F2RL1 (F2R like trypsin receptor 1)
- FBXO38 (F-box protein 38)
- FCN2 (ficolin 2)
- FGR (FGR proto-oncogene, Src family tyrosine kinase)
- GALNT2 (polypeptide N-acetylgalactosaminyltransferase 2)
- GPI (glucose-6-phosphate isomerase)
- HMCES (5-hydroxymethylcytosine binding, ES cell specific)
- HSPD1 (heat shock protein family D (Hsp60) member 1)
- IL12A (interleukin 12A)
- IL12B (interleukin 12B)
- IL13 (interleukin 13)
- IL17F (interleukin 17F)
- IL18 (interleukin 18)
- IL18R1 (interleukin 18 receptor 1)
- IL1B (interleukin 1 beta)
- IL1R1 (interleukin 1 receptor type 1)
- IL21 (interleukin 21)
- IL23A (interleukin 23 subunit alpha)
- IL4 (interleukin 4)
- IL5 (interleukin 5)
- IL6 (interleukin 6)
- INAVA (innate immunity activator)
- IRF5 (interferon regulatory factor 5)
- ITGB2 (integrin subunit beta 2)
- K7GLN3
- KIT (KIT proto-oncogene, receptor tyrosine kinase)
- KLHL22 (kelch like family member 22)
- KLRD1 (killer cell lectin like receptor D1)
- KLRK1 (killer cell lectin like receptor K1)
- KMT5C (lysine methyltransferase 5C)
- LACC1 (laccase domain containing 1)
- LAMP1 (lysosomal associated membrane protein 1)
- LAPTM5 (lysosomal protein transmembrane 5)
- LBP (lipopolysaccharide binding protein)
- LOC100519314 (killer cell lectin-like receptor subfamily E member 1)
- LOC100521998 (retinoic acid early transcript 1E-like)
- LOC100523789 (NKG2-A/NKG2-B type II integral membrane protein)
- LOC106507518 (natural killer cells antigen CD94)
- LOC106508817 (retinoic acid early transcript 1E-like)
- MAD2L2 (mitotic arrest deficient 2 like 2)
- MBL2 (mannose binding lectin 2)
- MIF (macrophage migration inhibitory factor)
- MSH2 (mutS homolog 2)
- MYO18A (myosin XVIIIA)
- MZB1 (marginal zone B and B1 cell specific protein)
- NCR3 (natural cytotoxicity triggering receptor 3)
- NECTIN2 (nectin cell adhesion molecule 2)
- NFKBIZ (NFKB inhibitor zeta)
- PAXIP1 (PAX interacting protein 1)
- PCK1 (phosphoenolpyruvate carboxykinase 1)
- PHB1 (prohibitin 1)
- PIK3C3 (phosphatidylinositol 3-kinase catalytic subunit type 3)
- PLA2G3 (phospholipase A2 group III)
- PLA2G5 (phospholipase A2 group V)
- PLCG2 (phospholipase C gamma 2)
- PMS2 (PMS1 homolog 2, mismatch repair system component)
- PRKAA1 (protein kinase AMP-activated catalytic subunit alpha 1)
- PTPN22 (protein tyrosine phosphatase non-receptor type 22)
- PTPRC (protein tyrosine phosphatase receptor type C)
- RARA (retinoic acid receptor alpha)
- RASGRP1 (RAS guanyl releasing protein 1)
- RASGRP4 (RAS guanyl releasing protein 4)
- RBP4 (retinol binding protein 4)
- RIF1 (replication timing regulatory factor 1)
- RIGI (RNA sensor RIG-I)
- RSAD2 (radical S-adenosyl methionine domain containing 2)
- SASH3 (SAM and SH3 domain containing 3)
- SCIMP (SLP adaptor and CSK interacting membrane protein)
- SECTM1 (secreted and transmembrane 1)
- SEMA7A (semaphorin 7A)
- SHLD1 (shieldin complex subunit 1)
- SHLD2 (shieldin complex subunit 2)
- SHLD3 (shieldin complex subunit 3)
- SLA-DMB (swine leukocyte antigen complex, class II, DM beta)
- SLAMF1 (signaling lymphocytic activation molecule family member 1)
- SLAMF6 (SLAM family member 6)
- SLC22A13 (solute carrier family 22 member 13)
- SNX4 (sorting nexin 4)
- SPHK2 (sphingosine kinase 2)
- STAP1 (signal transducing adaptor family member 1)
- STX4 (syntaxin 4)
- TBX21 (T-box transcription factor 21)
- TFRC (transferrin receptor)
- TGFB1 (transforming growth factor beta 1)
- TLR9 (toll like receptor 9)
- TNFSF13 (TNF superfamily member 13)
- TP53BP1 (tumor protein p53 binding protein 1)
- TRAF2 (TNF receptor associated factor 2)
- TRAF6 (TNF receptor associated factor 6)
- TREM2 (triggering receptor expressed on myeloid cells 2)
- TRIM6 (tripartite motif containing 6)
- TYROBP (transmembrane immune signaling adaptor TYROBP)
- ULBP1 (UL16 binding protein 1)
- VAMP7 (vesicle associated membrane protein 7)
- VAMP8 (vesicle associated membrane protein 8)
- WNT5A (Wnt family member 5A)
- XBP1 (X-box binding protein 1)
- XCL1 (chemokine (C motif) ligand 1)
- ZBTB1 (zinc finger and BTB domain containing 1)
- ZP3 (zona pellucida glycoprotein 3)

GO term: positive regulation of immune effector process
Any process that activates or increases the frequency, rate, or extent of an immune effector process.
Identifier: GO:0002699
Synonyms: up regulation of immune effector process; up-regulation of immune effector process; upregulation of immune effector process
Parent terms: is a positive regulation of immune system process; is a regulation of immune effector process
Regulates: positively regulates immune effector process
Child terms with annotated genes: positive regulation of production of molecular mediator of immune response (67); positive regulation of leukocyte mediated immunity (81); positive regulation of mast cell activation involved in immune response (1); positive regulation of leukocyte degranulation (12); positive regulation of memory T cell differentiation (2); positive regulation of T-helper 1 cell differentiation (1); positive regulation of T-helper 2 cell differentiation (2); positive regulation of complement activation (4); positive regulation of respiratory burst involved in inflammatory response (1); positive regulation of immune complex clearance by monocytes and macrophages (2); positive regulation of plasma cell differentiation (2); positive regulation of MDA-5 signaling pathway (2); positive regulation of opsonization (5); positive regulation of T-helper 17 cell differentiation (5); positive regulation of T cell activation via T cell receptor contact with antigen bound to MHC molecule on antigen presenting cell (2)
